Set: hsa-miR-1469
Species: Homo sapiens
Database: Harmonizome dataset TargetScan Predicted Conserved microRNA Targets
Description: microRNA 1469. microRNAs (miRNAs) are short (20-24 nt) non-coding RNAs that are involved in post-transcriptional regulation of gene expression in multicellular organisms by affecting both the stability and translation of mRNAs. miRNAs are transcribed by RNA polymerase II as part of capped and polyadenylated primary transcripts (pri-miRNAs) that can be either protein-coding or non-coding. The primary transcript is cleaved by the Drosha ribonuclease III enzyme to produce an approximately 70-nt stem-loop precursor miRNA (pre-miRNA), which is further cleaved by the cytoplasmic Dicer ribonuclease to generate the mature miRNA and antisense miRNA star (miRNA*) products. The mature miRNA is incorporated into a RNA-induced silencing complex (RISC), which recognizes target mRNAs through imperfect base pairing with the miRNA and most commonly results in translational inhibition or destabilization of the target mRNA. The RefSeq represents the predicted microRNA stem-loop. [provided by RefSeq, Sep 2009] (NCBI Entrez Gene Database, 100302258)
Link: http://www.targetscan.org/cgi-bin/targetscan/vert_70/targetscan.cgi?mirg=hsa-miR-1469
Set type: microRNA
Association: target gene-microRNA associations predicted using conserved miRNA seed sequences
Measurement: association by computational motif search

Genes (2):
FAM229A SF1
